Organism: Homo sapiens
Source: miEAA, miRTarBase mature

microRNAs (122):
hsa-miR-8485, hsa-miR-6883-5p, hsa-miR-520d-3p, hsa-miR-890, hsa-miR-1290, hsa-miR-98-3p, hsa-miR-3609, hsa-miR-7106-5p, hsa-miR-373-3p, hsa-miR-122-5p, hsa-miR-30b-3p, hsa-miR-520e-3p, hsa-let-7d-5p, hsa-miR-6780a-5p, hsa-miR-603, hsa-let-7b-5p, hsa-miR-155-5p, hsa-miR-4500, hsa-miR-4728-5p, hsa-miR-20b-5p, hsa-miR-3167, hsa-miR-4666a-3p, hsa-miR-3978, hsa-let-7g-5p, hsa-miR-6888-5p,
hsa-miR-656-3p, hsa-miR-6083, hsa-miR-362-3p, hsa-miR-4272, hsa-miR-520c-3p, hsa-miR-129-5p, hsa-miR-4458, hsa-miR-216b-3p, hsa-miR-551b-5p, hsa-miR-20a-5p, hsa-miR-4796-3p, hsa-miR-6728-5p, hsa-miR-329-3p, hsa-miR-8064, hsa-let-7f-5p, hsa-miR-520a-3p, hsa-miR-8055, hsa-miR-6788-5p, hsa-miR-6513-5p, hsa-miR-1273h-5p, hsa-miR-607, hsa-miR-6785-5p, hsa-let-7a-3p, hsa-miR-3929, hsa-miR-1284,
hsa-miR-7160-5p, hsa-miR-574-5p, hsa-miR-4789-5p, hsa-miR-3149, hsa-miR-302d-3p, hsa-miR-106b-5p, hsa-miR-548ah-5p, hsa-miR-6779-5p, hsa-miR-4312, hsa-miR-1277-5p, hsa-miR-202-3p, hsa-miR-1-3p, hsa-miR-379-5p, hsa-miR-4650-3p, hsa-miR-3689a-3p, hsa-miR-6799-5p, hsa-miR-4425, hsa-miR-302a-3p, hsa-miR-98-5p, hsa-miR-4694-3p, hsa-miR-5580-3p, hsa-miR-302b-3p, hsa-miR-4774-5p, hsa-miR-190a-3p, hsa-miR-519b-3p,
hsa-miR-4762-5p, hsa-miR-302e, hsa-miR-526b-3p, hsa-miR-106a-5p, hsa-miR-223-5p, hsa-miR-595, hsa-miR-519d-3p, hsa-miR-105-5p, hsa-miR-3689b-3p, hsa-let-7c-5p, hsa-miR-4478, hsa-let-7a-5p, hsa-miR-4477a, hsa-miR-769-3p, hsa-miR-30c-2-3p, hsa-let-7i-5p, hsa-miR-665, hsa-miR-520b-3p, hsa-let-7f-1-3p, hsa-miR-519a-3p, hsa-miR-3529-5p, hsa-miR-3689c, hsa-miR-1246, hsa-miR-7162-3p, hsa-miR-519c-3p,
hsa-miR-6782-5p, hsa-miR-302c-3p, hsa-miR-887-5p, hsa-miR-3941, hsa-miR-5011-5p, hsa-miR-135a-3p, hsa-miR-7853-5p, hsa-miR-372-3p, hsa-miR-450b-3p, hsa-miR-876-5p, hsa-miR-6867-5p, hsa-miR-17-5p, hsa-let-7b-3p, hsa-miR-149-3p, hsa-miR-300, hsa-miR-3671, hsa-miR-381-3p, hsa-miR-4451, hsa-let-7e-5p, hsa-miR-93-5p, hsa-miR-3147, hsa-miR-30c-1-3p

microRNA set: BRI3BP
